Organism: Homo sapiens
Source: Harmonizome dataset COSMIC Cell Line Gene CNV Profiles
Set type: cell line
Association: gene-cell line associations by copy number variation of gene across cell lines
Measurement: copy number variation by microarray

High copy number (1):
- EPHA3 (EPH receptor A3)

Low copy number (3):
OR52N5, OR52N1, BTNL3

Set: SH-4
